Organism: Homo sapiens
Source: miEAA, miRPathDB Reactome mature

microRNAs (49):
- hsa-miR-100-5p
- hsa-miR-1226-3p
- hsa-miR-1244
- hsa-miR-125b-5p
- hsa-miR-133a-5p
- hsa-miR-133b
- hsa-miR-138-5p
- hsa-miR-149-5p
- hsa-miR-15b-5p
- hsa-miR-16-5p
- hsa-miR-182-5p
- hsa-miR-186-5p
- hsa-miR-18a-3p
- hsa-miR-200c-3p
- hsa-miR-22-3p
- hsa-miR-221-3p
- hsa-miR-224-5p
- hsa-miR-26a-5p
- hsa-miR-30a-3p
- hsa-miR-30c-5p
- hsa-miR-324-3p
- hsa-miR-33a-3p
- hsa-miR-34a-3p
- hsa-miR-34a-5p
- hsa-miR-361-5p
- hsa-miR-369-3p
- hsa-miR-376a-2-5p
- hsa-miR-423-3p
- hsa-miR-4274
- hsa-miR-429
- hsa-miR-4312
- hsa-miR-4724-5p
- hsa-miR-5003-5p
- hsa-miR-550a-3p
- hsa-miR-5581-3p
- hsa-miR-584-5p
- hsa-miR-615-3p
- hsa-miR-635
- hsa-miR-6507-3p
- hsa-miR-6508-5p
- hsa-miR-652-3p
- hsa-miR-668-3p
- hsa-miR-6716-5p
- hsa-miR-6750-5p
- hsa-miR-6822-5p
- hsa-miR-6853-5p
- hsa-miR-8067
- hsa-miR-92a-3p
- hsa-miR-96-5p

microRNA set: Cellular response to heat stress
